Organism: Homo sapiens
Source: Enrichr library Rummagene signatures
Set type: gene sets mined from supplementary tables of open-access papers
Resource: https://rummagene.com/

Labelled down (136):
- ABI1 (abl interactor 1)
- ACTN1 (actinin alpha 1)
- ADAMTS20 (ADAM metallopeptidase with thrombospondin type 1 motif 20)
- AKIRIN2 (akirin 2)
- ANGPTL6 (angiopoietin like 6)
- ANO10 (anoctamin 10)
- ARF5 (ARF GTPase 5)
- ATP2B4 (ATPase plasma membrane Ca2+ transporting 4)
- CCNI (cyclin I)
- CDC42EP2 (CDC42 effector protein 2)
- CENPF (centromere protein F)
- CHST10 (carbohydrate sulfotransferase 10)
- CLTC (clathrin heavy chain)
- CMTM3 (CKLF like MARVEL transmembrane domain containing 3)
- CNOT11 (CCR4-NOT transcription complex subunit 11)
- CREBZF (CREB/ATF bZIP transcription factor)
- CRIM1 (cysteine rich transmembrane BMP regulator 1)
- CTNNA1 (catenin alpha 1)
- CUL4A (cullin 4A)
- CXCL12 (C-X-C motif chemokine ligand 12)
- CXCL14 (C-X-C motif chemokine ligand 14)
- CYTH2 (cytohesin 2)
- DAP (death associated protein)
- DDAH2 (DDAH family member 2, ADMA-independent)
- DHX15 (DEAH-box helicase 15)
- DISP1 (dispatched RND transporter family member 1)
- DPYSL3 (dihydropyrimidinase like 3)
- DUSP6 (dual specificity phosphatase 6)
- EGLN2 (egl-9 family hypoxia inducible factor 2)
- ELMO1 (engulfment and cell motility 1)
- ERGIC1 (endoplasmic reticulum-golgi intermediate compartment 1)
- FANCG (FA complementation group G)
- FAT1 (FAT atypical cadherin 1)
- FBN2 (fibrillin 2)
- FERMT2 (FERM domain containing kindlin 2)
- FEZ2 (fasciculation and elongation protein zeta 2)
- FKBP8 (FKBP prolyl isomerase 8)
- FSCN1 (fascin actin-bundling protein 1)
- FYN (FYN proto-oncogene, Src family tyrosine kinase)
- FZD5 (frizzled class receptor 5)
- GAS2 (growth arrest specific 2)
- GGNBP2 (gametogenetin binding protein 2)
- GMNN (geminin DNA replication inhibitor)
- GNAI3 (G protein subunit alpha i3)
- GNB2 (G protein subunit beta 2)
- GOLGB1 (golgin B1)
- GOPC (golgi associated PDZ and coiled-coil motif containing)
- GPC3 (glypican 3)
- GPD1 (glycerol-3-phosphate dehydrogenase 1)
- GTF2I (general transcription factor IIi)
- HLA-DQA1 (major histocompatibility complex, class II, DQ alpha 1)
- HLA-DQA2 (major histocompatibility complex, class II, DQ alpha 2)
- HMGCS1 (3-hydroxy-3-methylglutaryl-CoA synthase 1)
- HNRNPDL (heterogeneous nuclear ribonucleoprotein D like)
- IFT57 (intraflagellar transport 57)
- ING4 (inhibitor of growth family member 4)
- ITSN1 (intersectin 1)
- IVNS1ABP (influenza virus NS1A binding protein)
- KAT7 (lysine acetyltransferase 7)
- KDR (kinase insert domain receptor)
- KLF6 (KLF transcription factor 6)
- LAMB1 (laminin subunit beta 1)
- LDHA (lactate dehydrogenase A)
- LRP6 (LDL receptor related protein 6)
- LUC7L3 (LUC7 like 3 pre-mRNA splicing factor)
- LXN (latexin)
- MAGEH1 (MAGE family member H1)
- MAPK1 (mitogen-activated protein kinase 1)
- MAPK9 (mitogen-activated protein kinase 9)
- MARCKSL1 (MARCKS like 1)
- MAZ (MYC associated zinc finger protein)
- MED24 (mediator complex subunit 24)
- MORC3 (MORC family CW-type zinc finger 3)
- MTHFR (methylenetetrahydrofolate reductase)
- MYH3 (myosin heavy chain 3)
- NAB1 (NGFI-A binding protein 1)
- NIBAN1 (niban apoptosis regulator 1)
- NIPBL (NIPBL cohesin loading factor)
- NONO (non-POU domain containing octamer binding)
- NSD1 (nuclear receptor binding SET domain protein 1)
- ORC1 (origin recognition complex subunit 1)
- ORC5 (origin recognition complex subunit 5)
- P3H1 (prolyl 3-hydroxylase 1)
- P3H4 (prolyl 3-hydroxylase family member 4 (inactive))
- PACSIN3 (protein kinase C and casein kinase substrate in neurons 3)
- PAFAH1B3 (platelet activating factor acetylhydrolase 1b catalytic subunit 3)
- PAPSS1 (3'-phosphoadenosine 5'-phosphosulfate synthase 1)
- PICALM (phosphatidylinositol binding clathrin assembly protein)
- PLD3 (phospholipase D family member 3)
- PLOD2 (procollagen-lysine,2-oxoglutarate 5-dioxygenase 2)
- PPIB (peptidylprolyl isomerase B)
- PPIC (peptidylprolyl isomerase C)
- PRKAG2 (protein kinase AMP-activated non-catalytic subunit gamma 2)
- PRKD2 (protein kinase D2)
- PRPF4 (pre-mRNA splicing tri-snRNP complex factor PRPF4)
- PTPRF (protein tyrosine phosphatase receptor type F)
- QPCT (glutaminyl-peptide cyclotransferase)
- RACGAP1 (Rac GTPase activating protein 1)
- RBM5 (RNA binding motif protein 5)
- RGS4 (regulator of G protein signaling 4)
- RNF114 (ring finger protein 114)
- RRAGC (Ras related GTP binding C)
- SEC62 (SEC62 preprotein translocation factor)
- SERP1 (stress associated endoplasmic reticulum protein 1)
- SF3B2 (splicing factor 3b subunit 2)
- SLBP (stem-loop histone mRNA binding protein)
- SLC31A2 (solute carrier family 31 member 2)
- SLC35A1 (solute carrier family 35 member A1)
- SLC49A3 (solute carrier family 49 member 3)
- SLC4A2 (solute carrier family 4 member 2)
- SLC6A12 (solute carrier family 6 member 12)
- SNX17 (sorting nexin 17)
- SNX3 (sorting nexin 3)
- SOAT1 (sterol O-acyltransferase 1)
- SON (SON DNA and RNA binding protein)
- SOX18 (SRY-box transcription factor 18)
- SPIN1 (spindlin 1)
- STX12 (syntaxin 12)
- SYPL1 (synaptophysin like 1)
- TAX1BP1 (Tax1 binding protein 1)
- TCFL5 (transcription factor like 5)
- TGFBI (transforming growth factor beta induced)
- THY1 (Thy-1 cell surface antigen)
- TLE5 (TLE family member 5, transcriptional modulator)
- TRAK1 (trafficking kinesin protein 1)
- TRIP12 (thyroid hormone receptor interactor 12)
- TSPAN7 (tetraspanin 7)
- TYMS (thymidylate synthetase)
- UBE3A (ubiquitin protein ligase E3A)
- VAT1 (vesicle amine transport 1)
- VPS35 (VPS35 retromer complex component)
- WDR48 (WD repeat domain 48)
- WLS (Wnt ligand secretion mediator)
- ZNF346 (zinc finger protein 346)
- ZNF672 (zinc finger protein 672)
- ZW10 (zw10 kinetochore protein)

Gene list: PMC3102668-pone.0019774.s020.xls-LT6 Vs LT5-down Regulation-Human Gene
Study: PMC3102668
